microRNA set: DIS3
Species: Homo sapiens
Database: miEAA, NPInter mature

microRNAs (13):
- hsa-miR-302a-3p
- hsa-miR-302b-3p
- hsa-miR-302d-3p
- hsa-miR-3184-3p
- hsa-miR-3666
- hsa-miR-373-3p
- hsa-miR-488-3p
- hsa-miR-520a-5p
- hsa-miR-520b-3p
- hsa-miR-520c-3p
- hsa-miR-520d-5p
- hsa-miR-520e-3p
- hsa-miR-744-3p
